# Glial cell, Undefined

Organism: Homo sapiens
Source: CellMarker 2.0
Tissue: Undefined
Condition: normal

Marker genes (22):
- Neurofilament protein: company (PMID )
- MBP (myelin basic protein): company (PMID )
- MHC class II: company (PMID )
- FABP7 (fatty acid binding protein 7): reported as BLBP; company (PMID )
- A2B5: company (PMID )
- CD44 (CD44 molecule (IN blood group)): experiment (PMID 32710154)
- CD14 (CD14 molecule): company (PMID )
- FGFR3 (fibroblast growth factor receptor 3): company (PMID )
- Myelin protein zero: company (PMID )
- PTPRC (protein tyrosine phosphatase receptor type C): reported as CD45; company (PMID )
- Ran2: company (PMID )
- platelet-derived growth factor(PDGF)receptor: company (PMID )
- CD68 (CD68 molecule): company (PMID )
- ITGAM (integrin subunit alpha M): company (PMID )
- 3CB2: company (PMID )
- S22: company (PMID )
- S100A1 (S100 calcium binding protein A1): reported as S100; company (PMID )
- MHC class I: company (PMID )
- 3A7: company (PMID )
- Vimentin: company (PMID )
- GFAP (glial fibrillary acidic protein): company (PMID )
- CXCR4 (C-X-C motif chemokine receptor 4): reported as CD184; experiment (PMID 32710154)

Cell Ontology: CL:0000125
Papers: The quest of cell surface markers for stem cell therapy. Cellular and molecular life sciences : CMLS 2020 (PMID 32710154)
